# gamma-glutamyl transpeptidase deficiency

Organism: Mus musculus
Source: Alliance of Genome Resources disease annotations
Evidence codes: IEA electronic annotation

An amino acid metabolic disorder characterized by accumulation of glutathione in the plasma and urine that has material basis in homozygous or compound heterozygous mutation in GGT1 on 22q11.23.

Associated genes (1):
- Ggt1 (gamma-glutamyltransferase 1): implicated via orthology, IEA based on GGT1 (Hsa)

Identifier: DOID:0111257
Synonyms: gamma-glutamyl transferase deficiency; gamma-glutamyltransferase deficiency; Gamma-glutamyltranspeptidase deficiency; GGT1 deficiency; GGT DEFICIENCY; Glutathionuria
Parent terms: is a autosomal recessive disease; is a amino acid metabolic disorder
